cervical cancer
Caenorhabditis elegans, Alliance of Genome Resources disease annotations

A female reproductive organ cancer that is located in the cervix.

Identifier: DOID:4362
Synonyms: cancer of cervix; cancer of the cervix; cancer of the uterine cervix; cervix cancer; cervix cancers; cervix uteri cancer
Parent terms: is a uterine cancer; is a Uterine Cervical Neoplasms
Child terms with annotated genes: cervix carcinoma (25)
Evidence codes: IEA electronic annotation

Associated genes (42):
- exo-3 (DNA-(apurinic or apyrimidinic site) endonuclease;exodeoxyribonuclease III): marker via orthology, IEA based on APEX1 (Hsa)
- ced-3 (Cell death protein 3 subunit p17): marker via orthology, IEA based on CASP3 (Hsa)
- lin-12 (lin-12/Notch intracellular domain): implicated via orthology, IEA based on N (Dme)
- hsp-1 (Heat shock protein hsp-1): marker via orthology, IEA based on HSPA8 (Hsa)
- kin-32 (Inactive tyrosine-protein kinase kin-32): marker via orthology, IEA based on PTK2 (Hsa)
- cyb-1 (G2/mitotic-specific cyclin-B1): marker via orthology, IEA based on CCNB1 (Hsa)
- zmp-5 (Peptidase metallopeptidase domain-containing protein): implicated via orthology, IEA based on MMP1 (Hsa) | marker via orthology, IEA based on MMP13 (Hsa)
- glp-1 (glp-1/Notch intracellular domain): implicated via orthology, IEA based on N (Dme)
- set-28 (SET domain-containing protein): implicated via orthology, IEA based on KMT2E (Hsa)
- zfh-2 (Zinc Finger and Homeobox;Zinc finger homeobox protein 4;Zinc finger protein): marker via orthology, IEA based on ZFHX3 (Hsa)
- brc-1 (Breast cancer type 1 susceptibility protein homolog;RING-type E3 ubiquitin transferase BRCA1): implicated via orthology, IEA based on BRCA1 (Hsa)
- haf-8 (HAlF transporter (PGP related)): implicated via orthology, IEA based on TAP1 (Hsa), TAP2 (Hsa)
- rsf-1 (Ras association domain-containing protein 1 homolog): implicated via orthology, IEA based on RASSF1 (Hsa)
- haf-7 (HAlF transporter (PGP related)): implicated via orthology, IEA based on TAP1 (Hsa), TAP2 (Hsa)
- sma-2 (Dwarfin sma-2;MH2 domain-containing protein): implicated via orthology, IEA based on SMAD2 (Hsa)
- ZK154.4 (uncharacterized protein): marker via orthology, IEA based on EBAG9 (Hsa)
- hrpc-1 (RRM domain-containing protein): marker via orthology, IEA based on HNRNPC (Hsa)
- mthf-1 (putative methylenetetrahydrofolate reductase (NADPH)): implicated via orthology, IEA based on MTHFR (Hsa)
- let-23 (Receptor tyrosine-protein kinase let-23;receptor protein-tyrosine kinase): marker via orthology, IEA based on ERBB4 (Hsa)
- daf-2 (Insulin-like receptor subunit beta;Protein kinase domain-containing protein;receptor protein-tyrosine kinase): implicated via orthology, IEA based on InR (Dme)
- cyb-2.1 (G2/mitotic-specific cyclin-B): marker via orthology, IEA based on CCNB1 (Hsa)
- sek-1 (Dual specificity mitogen-activated protein kinase kinase sek-1): implicated via orthology, IEA based on MAP2K3 (Hsa), MAP2K6 (Hsa)
- sap-49 (Splicing factor 3B subunit 4): marker via orthology, IEA based on SF3B4 (Hsa) | implicated via orthology, IEA based on SF3B4 (Hsa)
- sma-4 (Dwarfin sma-4;MH2 domain-containing protein): marker via orthology, IEA based on SMAD4 (Hsa)
- pgm-3 (Phosphoacetylglucosamine mutase): marker via orthology, IEA based on PGM3 (Hsa)
- gst-23 (Glutathione S-transferase): implicated via orthology, IEA based on GSTM1 (Hsa)
- ced-9 (Apoptosis regulator ced-9): marker via orthology, IEA based on BCL2L1 (Hsa)
- gst-10 (Glutathione S-transferase P 10;glutathione transferase): implicated via orthology, IEA based on GSTM1 (Hsa)
- cdc-25.4 (M-phase inducer phosphatase): implicated via orthology, IEA based on CDC25A (Hsa) | marker via orthology, IEA based on CDC25C (Hsa)
- sos-1 (Son of sevenless homolog): marker via orthology, IEA based on SOS1 (Hsa)
- mdt-4 (Mediator of RNA polymerase II transcription subunit 4): marker via orthology, IEA based on MED4 (Hsa)
- pdr-1 (E3 ubiquitin-protein ligase parkin;RBR-type E3 ubiquitin transferase;Ubiquitin-like domain-containing protein): marker via orthology, IEA based on PRKN (Hsa)
- zmp-6 (Peptidase metallopeptidase domain-containing protein): marker via orthology, IEA based on MMP13 (Hsa)
- let-60 (Ras protein let-60): implicated via orthology, IEA based on Ras85D (Dme) | marker via orthology, IEA based on NRAS (Hsa)
- cdc-25.3 (M-phase inducer phosphatase cdc-25.3): implicated via orthology, IEA based on CDC25A (Hsa) | marker via orthology, IEA based on CDC25C (Hsa)
- nduf-6 (putative NADH dehydrogenase): implicated via orthology, IEA based on NDUFS6 (Hsa)
- cri-2 (Putative metalloproteinase inhibitor tag-225): marker via orthology, IEA based on TIMP4 (Hsa)
- cdc-25.1 (M-phase inducer phosphatase cdc-25.1): implicated via orthology, IEA based on CDC25A (Hsa) | marker via orthology, IEA based on CDC25C (Hsa)
- cyb-2.2 (Cyclin N-terminal domain-containing protein): marker via orthology, IEA based on CCNB1 (Hsa)
- C54G4.4 (Sushi, von Willebrand factor type A, EGF and pentraxin domain-containing protein 1): marker via orthology, IEA based on CD55 (Hsa)
- ptp-2 (Tyrosine-protein phosphatase non-receptor type ptp-2): marker via orthology, IEA based on PTPN11 (Hsa), PTPN6 (Hsa)
- cdk-1 (Cyclin-dependent kinase 1): implicated via orthology, IEA based on CDK1 (Hsa)

Further genes annotated to more specific terms (17):
- adr-2 (Double-stranded RNA-specific adenosine deaminase adr-2)
- agt-1 (Methylated-DNA--protein-cysteine methyltransferase)
- bag-1 (BAG family molecular chaperone regulator 1)
- cyd-1 (G1/S-specific cyclin-D)
- dog-1 (Helicase ATP-binding domain-containing protein)
- egl-15 (Myoblast growth factor receptor egl-15;receptor protein-tyrosine kinase)
- F49B2.6 (Aminopeptidase)
- F59F5.3 (Protein kinase domain-containing protein)
- let-756 (Protein let-756)
- ost-1 (Kazal-like domain-containing protein;SPARC)
- par-4 (Serine/threonine-protein kinase par-4)
- thk-1 (Thymidine kinase)
- timp-1 (NTR domain-containing protein)
- tsg-101 (Tumor susceptibility gene 101 protein)
- tsp-5 (Tetraspanin)
- tsp-6 (Tetraspanin)
- tsp-8 (Tetraspanin)
